Organism: Homo sapiens
Source: MSigDB 2026.2.Hs, GO biological process

Members (15):
FIGNL1, LETM1, LRRC8A, LRRC8C, LRRC8D, MAT2A, NME1, NME3, NME4, PRPS1, PRPS2, SPAST, TWNK, UGDH, YME1L1

Set: GOBP_PROTEIN_HEXAMERIZATION
protein hexamerization
Exact source: GO:0034214
